Organism: Homo sapiens
Source: DSigDB
Evidence: kinase inhibitor profiling, Roche panel

Targets (6):
- CSF1R (colony stimulating factor 1 receptor): Ki 1.0 nM
- KDR (kinase insert domain receptor): Ki 1.58489 nM
- KIT (KIT proto-oncogene, receptor tyrosine kinase): Ki 0.794328 nM
- FLT4 (fms related receptor tyrosine kinase 4): Ki 0.398107 nM
- FLT3 (fms related receptor tyrosine kinase 3): Ki 1.0 nM
- FLT1 (fms related receptor tyrosine kinase 1): Ki 0.0794328 nM

Compound: CHEMBL374044
